Organism: Drosophila melanogaster
Source: Alliance of Genome Resources disease annotations
Evidence codes: IEA electronic annotation

Associated genes (1):
- MAN1 (MAN1): implicated via orthology, IEA based on lem-2 (Cel)

Disease: cataract 46 juvenile-onset
A cataract that has material basis in homozygous mutation in the LEMD2 gene on chromosome 6p21.
Identifier: DOID:0110243
Synonyms: cataract, Hutterite type; CTRCT46; juvenilae cataract Hutterite type; juvenile cataract, Hutterite type; juvenile-onset cataract-46 with or without arrhythmic cardiomyopathy
Parent terms: is a autosomal recessive disease; is a cataract
